Organism: Homo sapiens
Source: Harmonizome dataset GAD Gene-Disease Associations
Association: gene-disease associations curated from genetic association studies
Measurement: genetic association by data aggregation from genome-wide association and other genetic association studies

Genes (9):
SLC11A1 HLA-DQA1 IL4 IL10 IL2RB IL2 HLA-DRB1 TNF HLA-DQB1

Gene list: Chagas disease
